Set: MP_ABNORMAL_HORMONE_LEVEL
Species: Mus musculus
Database: MSigDB 2026.2.Mm, Mammalian Phenotype Ontology
Description: aberrant tissue or circulating concentration of any substance, usually a peptide or steroid, that has a specific metabolic regulatory effect on the activity or behavior of cells expressing a receptor for the hormone
Exact source: MP:0003953

Members (1040):
2010003K11Rik, 4931414P19Rik, a, Abca1, Abcg2, Abhd11, Abhd15, Abhd6, Acacb, Acad12, Acd, Ace, Ace2, Acsbg1, Acss1, Actb, Acvr2a, Acvrl1, Adamts15, Adcy3, Adcy8, Adcy9, Adcyap1, Adcyap1r1, Adgrb1,
Adgrl3, Adig, Adipoq, Adipor1, Adipor2, Adra1b, Adra2a, Adrm1, Afp, Agpat1, Agpat2, Agrp, Agt, Agtr1a, Agtr2, Agtrap, Ahcyl1, Ahr, Ahsg, Aida, Akap5, Akr1b7, Akr1c18, Akt1, Akt2,
Aldh2, Aldh7a1, Alg2, Alk, Alkal2, Alkbh7, Alms1, Alox5, Alx3, Amh, Angptl6, Ank1, Ank2, Ankhd1, Ankrd10, Ankrd11, Ankrd26, Anxa1, Ap1g1, Ap3b1, Ap3d1, Apba2, Apmap, Apoa2, Apoc3,
Apoe, Appl1, Aqp7, Ar, Arfgef3, Arhgef10, Arid1b, Arid3a, Armc5, Arnt2, Arrdc3, Arv1, Asf1a, Atf4, Atm, Atp1a1, Atp4a, Atp4b, Atp7a, Atxn2, Avp, Avpr1a, Avpr1b, Azin2, B4galt1,
Bad, Bag3, Baiap2l1, Bbs1, Bbs10, Bbs12, Bbs2, Bbs4, Bcar3, Bcat2, Bcl2l2, Bdnf, Bicra, Bloc1s4, Bloc1s5, Bloc1s6, Bmal1, Bmi1, Bmyc, Bnc1, Bnip3, Bpgm, Braf, Brd2, Brdt,
Brs3, Bscl2, Bsnd, C1qtnf1, C1qtnf5, C1qtnf9, C2cd5, C3, C5ar2, Cacna1a, Cacna1b, Cacna1c, Cacna1d, Cacna1e, Cacna1f, Camkk2, Camsap3, Cand2, Cartpt, Casp4, Casr, Cav1, Cavin1, Cbl, Cbs,
Ccar2, Ccdc3, Ccdc6, Ccdc80, Ccdc92, Cckbr, Ccl2, Ccpg1, Cd248, Cd36, Cd38, Cdc73, Cdh13, Cdk4, Cdk5r1, Cdkal1, Cdkn1b, Cdkn2c, Cdkn2d, Cdo1, Ceacam2, Cebpa, Cebpb, Celf4, Celf6,
Cers6, Ces1d, Ces1g, Ces2a, Cga, Chd7, Chga, Chgb, Chrm3, Chst10, Chst8, Ciart, Cideb, Cidec, Clcn2, Clcn7, Cldn16, Cldn7, Clec2d, Clic5, Clock, Cmklr2, Cmtm3, Cmya5, Cnot6l,
Cnr1, Cog3, Col1a1, Col5a3, Col6a1, Cort, Cpe, Cpeb2, Cpeb3, Cpt1c, Crbn, Creb3, Crebbp, Crebrf, Crh, Crhr1, Crhr2, Crtc1, Crtc2, Crtc3, Crybb2, Crym, Csf1, Csf2, Csnk1g2,
Ctcf, Ctf1, Ctsb, Ctsl, Cul3, Cux1, Cxcl14, Cxcr1, Cxcr2, Cyb5r4, Cyp11a1, Cyp11b1, Cyp11b2, Cyp17a1, Cyp19a1, Cyp27b1, Cyp2c23, Cyp2j5, Dbh, Dcaf11, Dcx, Ddc, Ddr2, Ddx20, Ddx42,
Dgat1, Dhcr7, Dhh, Dhtkd1, Dhx33, Dio1, Dio2, Dio3, Disc1, Dkk3, Dlg4, Dmbx1, Dmd, Dmp1, Dnajb9, Dnajc12, Dnajc3, Dnajc5g, Dok1, Dpp4, Draxin, Drd2, Drd3, Dsg3, Dtnbp1,
Duox2, Duoxa2, Dusp3, E2f1, Edn2, Eepd1, Egln3, Egr1, Ehmt2, Eif2ak3, Eif2d, Eif2s1, Eif4ebp1, Elk1, Elovl6, En1, En2, Enho, Epas1, Erbb3, Ercc1, Esr1, Esr2, Exosc8, Faap100,
Fabp1, Fabp2, Fabp4, Fabp5, Fam3b, Fancf, Fancl, Farsa, Fbf1, Fbn1, Ffar1, Ffar2, Ffar3, Ffar4, Fgf21, Fgf23, Fkbp4, Fkbp5, Foxa1, Foxa3, Foxe1, Foxk2, Foxl2, Foxn1, Foxo1,
Foxo3, Foxo6, Foxp2, Frk, Fshb, Fshr, Fstl3, Fto, Fyn, Fzd4, G0s2, G6pc3, Gabbr1, Gabrb1, Gal, Galc, Galnt3, Gast, Gata4, Gatm, Gcg, Gcgr, Gch1, Gck, Gckr,
Gcm2, Gcnt4, Gdap2, Gdf9, Ggt1, Gh, Ghr, Ghrh, Ghrhr, Ghrl, Ghsr, Gip, Gipr, Glis3, Glo1, Glp1r, Gls2, Glt8d2, Gm2044, Gm26330, Gna11, Gnao1, Gnas, Gng3, Gng7,
Gnrh1, Gnrhr, Gpam, Gpbar1, Gpd2, Gper1, Gpr101, Gpr119, Gpr142, Gpr26, Gpr27, Gpr3, Gpr39, Gpr45, Gpr61, Gpr68, Gpr82, Gpr88, Gprc6a, Gramd1b, Gramd1c, Grem2, Gria1, Grid2, Grn,
Gsk3b, Gstk1, Gstm1, Gt(ROSA)26Sor, Gtf2ird1, Gucy2c, Guf1, Gulo, Gulp1, Gys2, H3f4, H6pd, Hadh, Hadha, Hap1, Hdc, Helz2, Herc1, Hif1an, Hint2, Hip1, Hmga1, Hmgn1, Hmgn3, Hmx3,
Hnf1a, Hnf1b, Hoxa5, Hpgd, Hpn, Hps1, Hps3, Hps4, Hps5, Hras, Hrh1, Hrh2, Hrh3, Hsd11b1, Hsd11b2, Hsd17b1, Hsd17b3, Hsd3b6, Htr1a, Htr2c, Iapp, Ide, Ifitm1, Ifngr1, Igf1,
Igf2, Igf2bp2, Igf2r, Igfbp3, Igsf1, Ikbke, Il10, Il11, Il1b, Il1r1, Il6st, Ildr1, Ildr2, Inha, Inhba, Inhbb, Inpp5k, Inppl1, Ins2, Insl5, Insm1, Insm2, Insr, Ip6k1, Ipo7,
Irs1, Irs2, Itln1, Itprid2, Jak1, Jmjd7, Jmjd8, Jund, Kbtbd2, Kcna3, Kcnb1, Kcne1, Kcne2, Kcne3, Kcnh6, Kcnj11, Kcnj6, Kcnk3, Kcnq1, Kdm3a, Kdm3b, Kdm5b, Kdm5c, Khdrbs1, Khk,
Kiss1r, Kit, Kl, Klb, Klf15, Klhl3, Kmt2b, Kmt2e, Kpna1, Lama2, Larp4b, Lats1, Lclat1, Lcmt1, Lcn2, Lcorl, Ldlr, Ldoc1, Leap2, Lep, Lepr, Lgals12, Lgals3, Lhb, Lhcgr,
Lhx3, Lhx4, Lhx9, Lif, Lin28a, Lipa, Lipc, Lipe, Lmna, Lmod3, Lnpep, Lpar1, Lpin1, Lrfn2, Lrig3, Lrp2, Lrp5, Lrp6, Lrtm2, Ltb4r1, Ly6e, Lyst, Lztfl1, Mafa, Maged1,
Magel2, Manf, Maoa, Mapk13, Mapk8, Mapk8ip1, Mark2, Mark3, Mark4, Mbd5, Mboat4, Mc2r, Mc3r, Mc4r, Mchr1, Mcoln1, Mecp2, Med1, Men1, Mex3c, Mfn2, Mgam, Mgat4a, Mgll, Mgp,
Mir184, Mir205, Mir205hg, Mir22, Mir375, Mir505, Mitf, Mkks, Mkrn3, Mlec, Mlxipl, Mogat2, Mpc2, Mpst, Mpzl3, Mrap, Mrap2, Mrc1, Mss51, Mstn, mt-Tl1, Mtor, Myg1, Nacad, Ncf2,
Ncoa1, Ncoa2, Ncoa3, Ncor1, Ncor2, Ndufa1, Ndufa13, Ndufb9, Nedd4l, Neil1, Nenf, Nfe2l1, Nhlh2, Ninj2, Nkx2-1, Nkx6-3, Nlgn2, Nmu, Nmur2, Nnat, Nnt, Nos1, Nos2, Nos3, Npas2,
Npbwr1, Npc1, Npepps, Npffr1, Npffr2, Nppa, Npr1, Npy1r, Npy2r, Npy4r, Npy5r, Npy6r, Nqo1, Nr0b2, Nr1h3, Nr1h4, Nr1i3, Nr2c2, Nr2f2, Nr3c1, Nr3c2, Nr4a2, Nr5a1, Nr5a2, Nsmf,
Ntf3, Ntrk2, Nucks1, Nudcd3, Nupr1, Oat, Oca2, Ogn, Olfm1, Oma1, Onecut1, Opa3, Oprm1, Or12d17, Or4m1, Osmr, Otp, Otud3, Otx1, Otx2, P2ry14, Pah, Palb2, Pappa, Pask,
Paupar, Pax6, Pax8, Pbx4, Pcbd1, Pcmt1, Pcsk1, Pcsk2, Pcyt1b, Pdc, Pde10a, Pde3b, Pde8a, Pde8b, Pdia6, Pdk4, Pdpk1, Pdx1, Pdyn, Pdzd2, Pepd, Pfkm, Pgr, Phex, Phf6,
Phox2a, Phox2b, Phpt1, Pias2, Pik3c2a, Pik3c2b, Pik3c2g, Pik3ca, Pik3cb, Pik3r1, Pik3r2, Pip4k2b, Pitpna, Pitx2, Pla2g10, Pla2g1b, Plaat1, Plaat3, Plat, Plekha1, Plekhn1, Plet1, Plin1, Plin2, Plk4,
Plscr3, Pmch, Pmm2, Pnlip, Pnmt, Pnpla2, Pnpla7, Pnrc2, Pold3, Pomc, Por, Pou1f1, Ppa1, Ppara, Pparg, Ppargc1a, Ppp1r3c, Ppp2r2a, Ppy, Prdx3, Prdx5, Prep, Prkaa1, Prkaa2, Prkab1,
Prkab2, Prkag2, Prkar1a, Prkar2b, Prkd1, Prkg1, Prkn, Prl, Prl3c1, Prlh, Prlhr, Prlr, Prokr2, Prop1, Prox1, Prss57, Prxl2a, Psap, Psen1, Psg27, Ptcd1, Ptdss2, Ptger1, Ptger3, Ptgs1,
Ptgs2, Pth1r, Ptpn1, Ptpn11, Ptprs, Pts, Pttg1, Pvr, Pyy, Qrfp, Rab15, Rab27a, Rab27b, Rabggta, Rabl2, Rai1, Ralgapa1, Rapgef3, Rasgrf1, Rbm4, Rbms1, Rbmx, Reep1, Ren1, Retnla,
Rims2, Rln3, Rnf180, Rora, Rps6, Rps6ka3, Rps6kb1, Rtl4, Runx2, S100a10, Safb, Samd1, Samd4, Sat1, Scd1, Scg3, Scg5, Scn4a, Scnn1b, Sct, Sctr, Sdc3, Sec61a1, Sec61b, Selenbp1,
Selenom, Selenov, Serp1, Serpina12, Serpina6, Sertad2, Sfxn3, Sgce, Sgk1, Sgms1, Sgpl1, Sgpp2, Sgta, Sh2b2, Sidt2, Siglec15, Sik1, Sik2, Sik3, Sim1, Sirt1, Sirt3, Sirt6, Six5, Six6,
Skida1, Slc12a1, Slc13a1, Slc13a5, Slc16a2, Slc17a3, Slc17a9, Slc18a2, Slc18a3, Slc19a2, Slc23a2, Slc24a3, Slc25a12, Slc25a13, Slc25a4, Slc26a3, Slc26a7, Slc27a5, Slc2a2, Slc2a4, Slc2a8, Slc30a10, Slc30a8, Slc34a1, Slc35d3,
Slc38a3, Slc39a14, Slc39a8, Slc4a4, Slc4a5, Slc5a1, Slc5a10, Slc5a2, Slc5a5, Slc6a19, Slc6a2, Slc6a3, Slc6a4, Slc6a8, Slc7a11, Slc9a3, Slc9b2, Slco1c1, Slitrk1, Slitrk2, Slurp1, Smpd3, Snap25, Snx10, Socs2,
Socs3, Sod1, Sorbs1, Sox2, Sox3, Sox4, Sphkap, Spp1, Spr, Spryd3, Sqstm1, Sra1, Srgap3, Sri, Sry, Sst, Sstr2, Sstr5, St3gal4, Star, Stat3, Stat5b, Stat6, Steap4, Stim1,
Stk39, Stoml2, Strn, Stub1, Stx1a, Stx4a, Suco, Sult1e1, Taar1, Tac2, Tacr1, Tacr2, Tacr3, Taf4b, Tafa1, Tbc1d1, Tbc1d4, Tbl1xr1, Tbx19, Tcf20, Tcf7l2, Tcirg1, Tdo2, Tent5d, Terf2ip,
Tfap2b, Tg, Tgfb1, Tgfbr3l, Tgm2, Th, Thra, Thrb, Timp1, Tiparp, Tlr2, Tlr4, Tlr5, Tmco1, Tmem163, Tmem174, Tmem263, Tmem35a, Tmem64, Tmprss2, Tnc, Tnf, Tnfaip3, Tnks, Tnni3k,
Tph1, Tph2, Tpo, Tpst2, Traf3, Trappc10, Trappc9, Trarg1, Trh, Trhr, Trim37, Trp53, Trp53inp1, Trpc4ap, Trpc5, Trpv4, Tsc22d3, Tshr, Ttr, Tub, Tut4, Twsg1, Txndc5, Txnip, Tyk2,
Ubb, Ube2q1, Ube3a, Ubr3, Uchl1, Ucn, Ucn2, Ucn3, Ucp1, Ucp2, Usp1, Usp26, Utp14b, Vav2, Vav3, Vdr, Vgf, Vip, Vipr2, Vps54, Wdfy2, Wdr13, Wdr37, Wdtc1, Wfs1,
Whrn, Wnk4, Wrn, Wwox, Xaf1, Xpa, Zbtb16, Zbtb20, Zeb1, Zfhx3, Zglp1, Zmpste24, Zmym2, Zmynd11, Zscan10
